INTS10 (integrator complex subunit 10)
Homo sapiens, TransmiR v3, ChIP-seq

Level 1: binding at a predicted promoter (64):
hsa-mir-4804, hsa-mir-17, hsa-mir-1247, hsa-mir-1183, hsa-mir-18a, hsa-mir-6870, hsa-mir-4712, hsa-mir-5188, hsa-mir-6529, hsa-mir-4503, hsa-mir-4751, hsa-mir-3188, hsa-mir-1302-3, hsa-mir-3167, hsa-mir-1913, hsa-mir-6859-2, hsa-mir-4530, hsa-mir-4441, hsa-mir-3143, hsa-mir-3912, hsa-mir-4514, hsa-mir-1271, hsa-mir-6089-1, hsa-mir-3190, hsa-mir-613,
hsa-mir-3198-1, hsa-mir-130a, hsa-mir-2467, hsa-mir-20a, hsa-mir-6761, hsa-mir-12119, hsa-mir-5087, hsa-mir-4440, hsa-mir-4486, hsa-mir-4515, hsa-mir-19b-1, hsa-mir-3921, hsa-mir-1288, hsa-mir-2355, hsa-mir-5584, hsa-mir-3183, hsa-mir-6073, hsa-mir-6505, hsa-mir-548e, hsa-mir-3155a, hsa-mir-760, hsa-mir-219b, hsa-mir-19a, hsa-mir-12136, hsa-mir-10392,
hsa-mir-4678, hsa-mir-10397, hsa-mir-1305, hsa-mir-3919, hsa-mir-5693, hsa-mir-3661, hsa-mir-190a, hsa-mir-7845, hsa-mir-12127, hsa-mir-199a-1, hsa-mir-6132, hsa-mir-10393, hsa-mir-92a-1, hsa-mir-1226

Level 2: binding at a promoter supported by high-throughput data (139):
hsa-let-7a-1, hsa-let-7d, hsa-let-7f-1, hsa-let-7g, hsa-let-7i, hsa-mir-103a-2, hsa-mir-106b, hsa-mir-1238, hsa-mir-1244-1, hsa-mir-1248, hsa-mir-1252, hsa-mir-1268b, hsa-mir-1273c, hsa-mir-1273d, hsa-mir-1291, hsa-mir-1292, hsa-mir-1296, hsa-mir-1304, hsa-mir-1306, hsa-mir-130b, hsa-mir-1322, hsa-mir-1343, hsa-mir-1825, hsa-mir-1909, hsa-mir-191,
hsa-mir-1914, hsa-mir-2116, hsa-mir-218-1, hsa-mir-219a-2, hsa-mir-25, hsa-mir-301b, hsa-mir-3064, hsa-mir-30c-1, hsa-mir-30e, hsa-mir-3121, hsa-mir-3127, hsa-mir-3138, hsa-mir-3146, hsa-mir-3150a, hsa-mir-3153, hsa-mir-3157, hsa-mir-3175, hsa-mir-3192, hsa-mir-3193, hsa-mir-32, hsa-mir-320a, hsa-mir-33a, hsa-mir-3609, hsa-mir-3614, hsa-mir-3615,
hsa-mir-3618, hsa-mir-3677, hsa-mir-3680-1, hsa-mir-3680-2, hsa-mir-3917, hsa-mir-3922, hsa-mir-3973, hsa-mir-425, hsa-mir-4422, hsa-mir-4424, hsa-mir-4459, hsa-mir-4485, hsa-mir-4504, hsa-mir-4639, hsa-mir-4648, hsa-mir-4651, hsa-mir-4666a, hsa-mir-4681, hsa-mir-4723, hsa-mir-4727, hsa-mir-4741, hsa-mir-4745, hsa-mir-4749, hsa-mir-4755, hsa-mir-4779,
hsa-mir-4803, hsa-mir-488, hsa-mir-491, hsa-mir-4999, hsa-mir-5000, hsa-mir-5001, hsa-mir-5006, hsa-mir-5008, hsa-mir-5047, hsa-mir-5089, hsa-mir-548aw, hsa-mir-548d-1, hsa-mir-548s, hsa-mir-551b, hsa-mir-555, hsa-mir-5697, hsa-mir-581, hsa-mir-6070, hsa-mir-6079, hsa-mir-611, hsa-mir-612, hsa-mir-6125, hsa-mir-623, hsa-mir-630, hsa-mir-636,
hsa-mir-647, hsa-mir-648, hsa-mir-6514, hsa-mir-6515, hsa-mir-6729, hsa-mir-6739, hsa-mir-6751, hsa-mir-6762, hsa-mir-6766, hsa-mir-6769a, hsa-mir-6775, hsa-mir-6797, hsa-mir-6807, hsa-mir-6812, hsa-mir-6827, hsa-mir-6831, hsa-mir-6832, hsa-mir-6843, hsa-mir-6844, hsa-mir-6848, hsa-mir-6866, hsa-mir-6871, hsa-mir-6877, hsa-mir-6888, hsa-mir-6892,
hsa-mir-6894, hsa-mir-6895, hsa-mir-7-1, hsa-mir-7-3, hsa-mir-7111, hsa-mir-7161, hsa-mir-761, hsa-mir-762, hsa-mir-7705, hsa-mir-7974, hsa-mir-92b, hsa-mir-93, hsa-mir-940, hsa-mir-943
